lipopolysaccharide-mediated signaling pathway
Arabidopsis thaliana, Gene Ontology annotations

The series of molecular signals initiated by the binding of a lipopolysaccharide (LPS) to a receptor on the surface of a target cell, and ending with the regulation of a downstream cellular process, e.g. transcription. Lipopolysaccharides are major components of the outer membrane of Gram-negative bacteria, making them prime targets for recognition by the immune system.

Identifier: GO:0031663
Synonyms: lipopolysaccharide-mediated signalling pathway; LPS-mediated signaling pathway
Parent terms: is a cell surface receptor signaling pathway; part of cellular response to lipopolysaccharide
Aspect: biological process
Evidence codes: IDA direct assay; IMP mutant phenotype

Genes annotated directly (4):
- AT3G01300 (Protein kinase superfamily protein): involved in, IDA PMID:31922267
- AT5G15080 (Protein kinase superfamily protein): involved in, IDA PMID:31922267
- SD1-29 (S-domain-1 29): acts upstream of or within, IMP PMID:29431629 | involved in, IDA PMID:31922267
- AT3G28690 (Protein kinase superfamily protein): involved in, IDA PMID:31922267
